Disease: neurodevelopmental disorder with dysmorphic facies, brain anomalies, and seizures
Species: Danio rerio
Database: Alliance of Genome Resources disease annotations
Description: An autosomal recessive intellectual developmental disorder characterized by microcephaly, impaired intellectual development, seizures, brain abnormalities seen on MRI, and variable dysmorphic facial features that has material basis in homozygous or compound heterozygous mutation in the GTF3C3 gene on chromosome 2q33.
Identifier: DOID:0070810
Synonyms: NEDFBS
Parent terms: is a autosomal recessive intellectual developmental disorder; is a microcephaly; is a Facies
Evidence codes: IEA electronic annotation

Associated genes (1):
- gtf3c3 (general transcription factor IIIC subunit 3): implicated via orthology, IEA based on GTF3C3 (Hsa)
